GO term: positive regulation of Fc-gamma receptor signaling pathway involved in phagocytosis
Species: Gallus gallus
Database: Gene Ontology annotations
Description: Any process that activates or increases the frequency, rate or extent of Fc-gamma receptor signaling pathway involved in phagocytosis.
Identifier: GO:1905451
Synonyms: positive regulation of Fc gamma receptor-dependent phagocytosis; positive regulation of Fc-gamma receptor signalling pathway involved in phagocytosis; positive regulation of Fcgamma receptor-mediated phagocytosis; positive regulation of IgG-mediated phagocytosis; up regulation of Fc gamma receptor-dependent phagocytosis; up regulation of Fc-gamma receptor signaling pathway involved in phagocytosis
Parent terms: is a positive regulation of phagocytosis; is a positive regulation of Fc receptor mediated stimulatory signaling pathway
Regulates: positively regulates Fc-gamma receptor signaling pathway involved in phagocytosis
Aspect: biological process
Evidence codes: IEA electronic annotation

Genes annotated directly (1):
- APPL2 (adaptor protein, phosphotyrosine interacting with PH domain and leucine zipper 2): involved in, IEA
